A549
Homo sapiens, Harmonizome dataset Sanger Dependency Map Cancer Cell Line Proteomics

Link: https://cellmodelpassports.sanger.ac.uk/passports/SIDM00903
Set type: cell line
Association: gene-cell line associations by differential expression of genes across cell lines
Measurement: protein expression by mass spectrometry

Higher abundance (98):
- ABCC1 (ATP binding cassette subfamily C member 1 (ABCC1 blood group))
- ACAP2 (ArfGAP with coiled-coil, ankyrin repeat and PH domains 2)
- ACBD5 (acyl-CoA binding domain containing 5)
- ACLY (ATP citrate lyase)
- AGFG1 (ArfGAP with FG repeats 1)
- AKR1B1 (aldo-keto reductase family 1 member B)
- AKR1B10 (aldo-keto reductase family 1 member B10)
- AKR1C2 (aldo-keto reductase family 1 member C2)
- AKR1C3 (aldo-keto reductase family 1 member C3)
- AKR1D1 (aldo-keto reductase family 1 member D1)
- ALDH1A1 (aldehyde dehydrogenase 1 family member A1)
- ALDH3A1 (aldehyde dehydrogenase 3 family member A1)
- ALDH3A2 (aldehyde dehydrogenase 3 family member A2)
- ALDH3B1 (aldehyde dehydrogenase 3 family member B1)
- ANKRD13A (ankyrin repeat domain 13A)
- ANXA4 (annexin A4)
- ASXL2 (ASXL transcriptional regulator 2)
- BACC1 (BPTF associated chromatin complex component 1)
- BAG1 (BAG cochaperone 1)
- BLVRB (biliverdin reductase B)
- CA12 (carbonic anhydrase 12)
- CDK18 (cyclin dependent kinase 18)
- CHD1 (chromodomain helicase DNA binding protein 1)
- CHMP1B (charged multivesicular body protein 1B)
- CHMP2B (charged multivesicular body protein 2B)
- COX6B1 (cytochrome c oxidase subunit 6B1)
- CPS1 (carbamoyl-phosphate synthase 1)
- CRYZ (crystallin zeta)
- CTPS1 (CTP synthase 1)
- CYP24A1 (cytochrome P450 family 24 subfamily A member 1)
- DCUN1D5 (defective in cullin neddylation 1 domain containing 5)
- DNM3 (dynamin 3)
- DSTN (destrin, actin depolymerizing factor)
- EZH2 (enhancer of zeste 2 polycomb repressive complex 2 subunit)
- FLNB (filamin B)
- G6PD (glucose-6-phosphate dehydrogenase)
- GCLC (glutamate-cysteine ligase catalytic subunit)
- GCLM (glutamate-cysteine ligase modifier subunit)
- GLRX (glutaredoxin)
- GMIP (GEM interacting protein)
- GPI (glucose-6-phosphate isomerase)
- GSR (glutathione-disulfide reductase)
- HNRNPUL1 (heterogeneous nuclear ribonucleoprotein U like 1)
- HSD3B1 (hydroxy-delta-5-steroid dehydrogenase, 3 beta- and steroid delta-isomerase 1)
- HSPA2 (heat shock protein family A (Hsp70) member 2)
- IAH1 (isoamyl acetate hydrolyzing esterase 1 (putative))
- IL18 (interleukin 18)
- IL18R1 (interleukin 18 receptor 1)
- INTS1 (integrator complex subunit 1)
- ISG20L2 (interferon stimulated exonuclease gene 20 like 2)
- KIAA2013 (KIAA2013)
- KRT5 (keratin 5)
- KRT81 (keratin 81)
- KYNU (kynureninase)
- LACTB2 (lactamase beta 2)
- LXN (latexin)
- ME1 (malic enzyme 1)
- METTL16 (methyltransferase 16, RNA N6-adenosine)
- MID1 (midline 1)
- MPHOSPH8 (M-phase phosphoprotein 8)
- MVP (major vault protein)
- NAMPT (nicotinamide phosphoribosyltransferase)
- NLN (neurolysin)
- NQO1 (NAD(P)H quinone dehydrogenase 1)
- NR2C2 (nuclear receptor subfamily 2 group C member 2)
- PARP4 (poly(ADP-ribose) polymerase family member 4)
- PAXIP1 (PAX interacting protein 1)
- PDXK (pyridoxal kinase)
- PFKP (phosphofructokinase, platelet)
- PGD (phosphogluconate dehydrogenase)
- PIAS1 (protein inhibitor of activated STAT 1)
- PMM2 (phosphomannomutase 2)
- PPP6R2 (protein phosphatase 6 regulatory subunit 2)
- PRRC2B (proline rich coiled-coil 2B)
- PTGR1 (prostaglandin reductase 1)
- PYGB (glycogen phosphorylase B)
- QPCTL (glutaminyl-peptide cyclotransferase like)
- QSER1 (glutamine and serine rich 1)
- RABEP1 (rabaptin, RAB GTPase binding effector protein 1)
- RBKS (ribokinase)
- RTN4RL2 (reticulon 4 receptor like 2)
- SCRN3 (secernin 3)
- SLC27A2 (solute carrier family 27 member 2)
- SLC4A7 (solute carrier family 4 member 7)
- SPPL2A (signal peptide peptidase like 2A)
- SPR (sepiapterin reductase)
- SRC (SRC proto-oncogene, non-receptor tyrosine kinase)
- SRXN1 (sulfiredoxin 1)
- TALDO1 (transaldolase 1)
- TKT (transketolase)
- TMOD3 (tropomodulin 3)
- TP53I3 (tumor protein p53 inducible protein 3)
- TXNRD1 (thioredoxin reductase 1)
- UACA (uveal autoantigen with coiled-coil domains and ankyrin repeats)
- UBA2 (ubiquitin like modifier activating enzyme 2)
- UGDH (UDP-glucose 6-dehydrogenase)
- URB2 (URB2 ribosome biogenesis homolog)
- ZC3H13 (zinc finger CCCH-type containing 13)

Lower abundance (99):
AARS2 ABCB10 ADAMTS12 AFF4 ANKRD44 ARFGEF2 ARMC6 ARVCF ATP1B3 CBLB CCDC121 CCSER1 CDC40 CHD5 CHTOP CMC2 DAGLB DHCR24 DNAJC30 DYNLL1P7 EIF4ENIF1 ERVK-5 FABP6 FASTKD1 FCGBP
FIP1L1 FNDC3A GDPD1 H6PD HAUS5 HMG20B HMGN2 HNF1B IRAK1 JCAD KIF7 LAD1 LAMTOR1 LIMA1 LSR LYRM2 MAX MBLAC2 MFAP1 MYL6B NCOA5 NEBL NEDD4L NUDT16 NUP50
ORC4 PEX14 PHACTR4 PHC2 PLEKHA5 PNRC1 PRPF38B PTK7 PTP4A1 PTPN2 RBBP4 RBM14 RBMX2 RGS19 RNF11 RPL36A RPS10P5 RSL24D1 SAFB SART1 SCAF8 SDF2 SDF2L1 SERINC1 SLC12A4
SLC16A1 SLC25A29 SLC38A2 SMG9 SNAPC4 SNW1 SON SRRM2 SRSF10 STX16 STX18 STX6 SUN5 THRAP3 TMC5 TRIM22 URB1 USP13 VMA21 WARS2 WIZ ZC3H11A ZFYVE16 ZKSCAN1
